GO term: protein-cysteine methyltransferase activity
Species: Sus scrofa
Database: Gene Ontology annotations
Description: Catalysis of the reaction: L-cysteinyl-[protein] + S-adenosyl-L-methionine = H+ + S-adenosyl-L-homocysteine + S-methyl-L-cysteinyl-[protein].
Identifier: GO:0106363
Synonyms: protein cysteine methylase activity; protein cysteine methyltransferase activity
Parent terms: is a S-methyltransferase activity; is a protein methyltransferase activity; is a S-adenosylmethionine-dependent methyltransferase activity
Aspect: molecular function
Evidence codes: IEA electronic annotation

Genes annotated directly (2):
- DNMT3A (DNA methyltransferase 3 alpha): enables, IEA
- KMT2A (lysine methyltransferase 2A): enables, IEA
